# HCF-1 complex

Organism: Homo sapiens
Source: Harmonizome dataset CORUM Protein Complexes
Set type: protein complex
Association: protein-protein complex associations from curated complexes
Measurement: association by literature curation

Genes (17):
- ASH2L (ASH2 like, histone lysine methyltransferase complex subunit)
- HCFC1 (host cell factor C1)
- HDAC1 (histone deacetylase 1)
- HDAC2 (histone deacetylase 2)
- HSPA4 (heat shock protein family A (Hsp70) member 4)
- HSPA5 (heat shock protein family A (Hsp70) member 5)
- HSPA8 (heat shock protein family A (Hsp70) member 8)
- OGT (O-linked N-acetylglucosamine (GlcNAc) transferase)
- RBBP4 (RB binding protein 4, chromatin remodeling factor)
- RBBP7 (RB binding protein 7, chromatin remodeling factor)
- SAP30 (Sin3A associated protein 30)
- SETD1A (SET domain containing 1A, histone lysine methyltransferase)
- SIN3A (SIN3 transcription regulator family member A)
- SIN3B (SIN3 transcription regulator family member B)
- SP1 (Sp1 transcription factor)
- SUDS3 (SIN3A corepressor complex component SDS3)
- WDR5 (WD repeat domain 5)

Link: http://mips.helmholtz-muenchen.de/genre/proj/corum/complexdetails.html?id=2721
